# hair cycle (GO:0042633)

Organism: Mus musculus
Source: miEAA, GO Annotations indirect mature

microRNAs (9):
- mmu-miR-1198-5p
- mmu-miR-139-5p
- mmu-miR-31-5p
- mmu-miR-340-5p
- mmu-miR-344d-3p
- mmu-miR-344e-3p
- mmu-miR-377-3p
- mmu-miR-410-3p
- mmu-miR-669d-5p
